shsy5y
Homo sapiens, Harmonizome dataset GeneRIF Biological Term Annotations

Set type: biological term
Association: gene-biological term associations from literature-supported statements describing functions of genes
Measurement: association by literature curation

Genes (128):
- ACHE (acetylcholinesterase (Yt blood group))
- ADAP1 (ArfGAP with dual PH domains 1)
- AIFM1 (apoptosis inducing factor mitochondria associated 1)
- AKT1 (AKT serine/threonine kinase 1)
- APP (amyloid beta precursor protein)
- ASPH (aspartate beta-hydroxylase)
- AVP (arginine vasopressin)
- BACE1 (beta-secretase 1)
- BACE2 (beta-secretase 2)
- BAX (BCL2 associated X, apoptosis regulator)
- BCL2 (BCL2 apoptosis regulator)
- BCL2L1 (BCL2 like 1)
- BCYRN1 (brain cytoplasmic RNA 1)
- BDNF (brain derived neurotrophic factor)
- CACYBP (calcyclin binding protein)
- CASP3 (caspase 3)
- CASP4 (caspase 4)
- CASP8 (caspase 8)
- CDKN1A (cyclin dependent kinase inhibitor 1A)
- CERK (ceramide kinase)
- CGB5 (chorionic gonadotropin subunit beta 5)
- CHRM3 (cholinergic receptor muscarinic 3)
- CHRNA7 (cholinergic receptor nicotinic alpha 7 subunit)
- CLN3 (CLN3 lysosomal/endosomal transmembrane protein, battenin)
- CNTF (ciliary neurotrophic factor)
- CREB1 (cAMP responsive element binding protein 1)
- CTNNB1 (catenin beta 1)
- CXCR4 (C-X-C motif chemokine receptor 4)
- CYTL1 (cytokine like 1)
- DDX20 (DEAD-box helicase 20)
- DISC1 (DISC1 scaffold protein)
- DPYSL2 (dihydropyrimidinase like 2)
- DUSP1 (dual specificity phosphatase 1)
- EGR1 (early growth response 1)
- EIF3G (eukaryotic translation initiation factor 3 subunit G)
- ELAVL1 (ELAV like RNA binding protein 1)
- ELK1 (ETS transcription factor ELK1)
- EPO (erythropoietin)
- ESR1 (estrogen receptor 1)
- ESR2 (estrogen receptor 2)
- FNTB (farnesyltransferase, CAAX box, subunit beta)
- FOXO3 (forkhead box O3)
- GAS7 (growth arrest specific 7)
- GFER (growth factor, augmenter of liver regeneration)
- GSK3B (glycogen synthase kinase 3 beta)
- GSTP1 (glutathione S-transferase pi 1)
- HDAC6 (histone deacetylase 6)
- HERPUD1 (homocysteine inducible ER protein with ubiquitin like domain 1)
- HEY1 (hes related family bHLH transcription factor with YRPW motif 1)
- HEY2 (hes related family bHLH transcription factor with YRPW motif 2)
- HEYL (hes related family bHLH transcription factor with YRPW motif like)
- HFE (homeostatic iron regulator)
- HMOX1 (heme oxygenase 1)
- HPRT1 (hypoxanthine phosphoribosyltransferase 1)
- HSF1 (heat shock transcription factor 1)
- HSPA1A (heat shock protein family A (Hsp70) member 1A)
- HSPA6 (heat shock protein family A (Hsp70) member 6)
- HSPA8 (heat shock protein family A (Hsp70) member 8)
- HSPA9 (heat shock protein family A (Hsp70) member 9)
- ICMT (isoprenylcysteine carboxyl methyltransferase)
- IGF1 (insulin like growth factor 1)
- IGF2 (insulin like growth factor 2)
- IL24 (interleukin 24)
- IL6 (interleukin 6)
- KCNH2 (potassium voltage-gated channel subfamily H member 2)
- LMO4 (LIM domain only 4)
- LRP10 (LDL receptor related protein 10)
- LRRK2 (leucine rich repeat kinase 2)
- MADD (MAP kinase activating death domain)
- MAOB (monoamine oxidase B)
- MAPK1 (mitogen-activated protein kinase 1)
- MAPK3 (mitogen-activated protein kinase 3)
- MAPK8 (mitogen-activated protein kinase 8)
- MAPT (microtubule associated protein tau)
- MARCKS (myristoylated alanine rich protein kinase C substrate)
- MFSD12 (major facilitator superfamily domain containing 12)
- MIR16-1 (microRNA 16-1)
- MIR181A1 (microRNA 181a-1)
- MYC (MYC proto-oncogene, bHLH transcription factor)
- NF1 (neurofibromin 1)
- NFE2L2 (NFE2 like bZIP transcription factor 2)
- NGFR (nerve growth factor receptor)
- NRDC (nardilysin convertase)
- NTRK1 (neurotrophic receptor tyrosine kinase 1)
- OPRD1 (opioid receptor delta 1)
- OPRM1 (opioid receptor mu 1)
- P2RX7 (purinergic receptor P2X 7)
- P2RY4 (pyrimidinergic receptor P2Y4)
- PDGFB (platelet derived growth factor subunit B)
- PDYN (prodynorphin)
- PIK3CG (phosphatidylinositol-4,5-bisphosphate 3-kinase catalytic subunit gamma)
- PRDX5 (peroxiredoxin 5)
- PRKCA (protein kinase C alpha)
- PRNP (prion protein (Kanno blood group))
- PSEN1 (presenilin 1)
- RAE1 (ribonucleic acid export 1)
- REST (RE1 silencing transcription factor)
- RGS4 (regulator of G protein signaling 4)
- ROCK2 (Rho associated coiled-coil containing protein kinase 2)
- S100A6 (S100 calcium binding protein A6)
- SIRT1 (sirtuin 1)
- SIRT2 (sirtuin 2)
- SLC18A2 (solute carrier family 18 member A2)
- SLC30A10 (solute carrier family 30 member 10)
- SLC39A14 (solute carrier family 39 member 14)
- SLC44A1 (solute carrier family 44 member 1)
- SLC6A3 (solute carrier family 6 member 3)
- SMN1 (survival of motor neuron 1, telomeric)
- SMOX (spermine oxidase)
- SNAP25 (synaptosome associated protein 25)
- SNCA (synuclein alpha)
- SOD2 (superoxide dismutase 2)
- SQSTM1 (sequestosome 1)
- SREBF2 (sterol regulatory element binding transcription factor 2)
- SST (somatostatin)
- SSTR2 (somatostatin receptor 2)
- TAOK1 (TAO kinase 1)
- TARDBP (TAR DNA binding protein)
- TFAM (transcription factor A, mitochondrial)
- TGM2 (transglutaminase 2)
- TH (tyrosine hydroxylase)
- TIAL1 (TIA1 cytotoxic granule associated RNA binding protein like 1)
- TNF (tumor necrosis factor)
- TNFSF10 (TNF superfamily member 10)
- TP53 (tumor protein p53)
- TRPC1 (transient receptor potential cation channel subfamily C member 1)
- WDR26 (WD repeat domain 26)
- WNT1 (Wnt family member 1)
